TGFBR3 expression
Homo sapiens, Harmonizome dataset Reactome Pathways 2024

Link: https://reactome.org/PathwayBrowser/#/R-HSA-9839394
Set type: pathway
Association: protein-pathway associations from curated pathways
Measurement: association by literature curation

Genes (25):
EP300, SMAD3, TCF12, MYF5, AGO4, TCF4, HELLS, TGFBR3, TNRC6C, TNRC6B, MYOG, MYF6, MYCN, RARA, TCF3, AGO2, SMAD4, AGO3, KLF16, MOV10, TNRC6A, AGO1, RXRA, MYOD1, SP1
